CREB1 (cAMP responsive element binding protein 1) (part 1 of 5)
Homo sapiens, TFLink, small- and large-scale evidence

Targets (16478):
A1BG, A1CF, A2M, A3GALT2, A4GALT, A4GNT, AAAS, AACS, AADAC, AADAT, AAGAB, AAK1, AAMDC, AAMP, AANAT, AAR2, AARD, AARS1, AARS2, AARSD1, AASDH, AASDHPPT, AASS, AATF, ABAT,
ABCA1, ABCA10, ABCA12, ABCA2, ABCA3, ABCA4, ABCA5, ABCA6, ABCA7, ABCA8, ABCA9, ABCB1, ABCB10, ABCB4, ABCB6, ABCB7, ABCB8, ABCB9, ABCC1, ABCC10, ABCC11, ABCC12, ABCC2, ABCC3, ABCC4,
ABCC5, ABCC6, ABCC8, ABCD1, ABCD2, ABCD3, ABCD4, ABCE1, ABCF1, ABCF2, ABCF3, ABCG1, ABCG2, ABCG4, ABCG5, ABCG8, ABHD1, ABHD10, ABHD11, ABHD12, ABHD13, ABHD14A, ABHD14A-ACY1, ABHD14B, ABHD15,
ABHD16A, ABHD17A, ABHD17B, ABHD17C, ABHD18, ABHD2, ABHD3, ABHD4, ABHD5, ABHD6, ABHD8, ABI1, ABI2, ABI3, ABI3BP, ABITRAM, ABL1, ABL2, ABLIM1, ABLIM2, ABLIM3, ABR, ABRACL, ABRAXAS1, ABRAXAS2,
ABT1, ABTB1, ABTB2, ABTB3, ACAA1, ACAA2, ACACA, ACACB, ACAD10, ACAD11, ACAD8, ACAD9, ACADL, ACADM, ACADS, ACADSB, ACADVL, ACAN, ACAP1, ACAP2, ACAP3, ACAT1, ACAT2, ACBD3, ACBD4,
ACBD5, ACBD6, ACBD7, ACCS, ACD, ACE, ACE2, ACER2, ACER3, ACHE, ACIN1, ACKR2, ACKR3, ACKR4, ACKR5, ACLY, ACMSD, ACO1, ACO2, ACOT1, ACOT11, ACOT12, ACOT13, ACOT2, ACOT4,
ACOT6, ACOT7, ACOT8, ACOT9, ACOX1, ACOX2, ACOX3, ACOXL, ACP1, ACP2, ACP3, ACP5, ACP6, ACP7, ACRBP, ACSBG2, ACSF2, ACSF3, ACSL1, ACSL3, ACSL4, ACSL5, ACSL6, ACSM1, ACSM2A,
ACSM2B, ACSM3, ACSM4, ACSM5, ACSS1, ACSS2, ACSS3, ACTA1, ACTA2, ACTB, ACTBL2, ACTG1, ACTG2, ACTL10, ACTL6A, ACTL6B, ACTL7A, ACTL9, ACTMAP, ACTN1, ACTN2, ACTN3, ACTN4, ACTR10, ACTR1A,
ACTR1B, ACTR2, ACTR3, ACTR3B, ACTR3C, ACTR5, ACTR6, ACTR8, ACTRT3, ACVR1, ACVR1B, ACVR1C, ACVR2A, ACVR2B, ACVRL1, ACY1, ACY3, ACYP1, ACYP2, ADA, ADA2, ADAD2, ADAM10, ADAM11, ADAM12,
ADAM15, ADAM17, ADAM19, ADAM2, ADAM20, ADAM22, ADAM23, ADAM28, ADAM29, ADAM30, ADAM32, ADAM33, ADAM8, ADAM9, ADAMTS1, ADAMTS10, ADAMTS13, ADAMTS14, ADAMTS15, ADAMTS17, ADAMTS18, ADAMTS19, ADAMTS20, ADAMTS3, ADAMTS4,
ADAMTS5, ADAMTS6, ADAMTS7, ADAMTS9, ADAMTSL1, ADAMTSL2, ADAMTSL3, ADAMTSL4, ADAMTSL5, ADAP1, ADAP2, ADAR, ADARB1, ADARB2, ADAT1, ADAT2, ADAT3, ADCK1, ADCK2, ADCK5, ADCY1, ADCY10, ADCY2, ADCY3, ADCY4,
ADCY5, ADCY6, ADCY7, ADCY8, ADCY9, ADCYAP1, ADCYAP1R1, ADD1, ADD2, ADD3, ADGB, ADGRA2, ADGRA3, ADGRB1, ADGRB2, ADGRB3, ADGRD1, ADGRD2, ADGRE2, ADGRE3, ADGRE5, ADGRF1, ADGRF2P, ADGRF3, ADGRF4,
ADGRF5, ADGRG1, ADGRG3, ADGRG6, ADGRG7, ADGRL1, ADGRL2, ADGRL3, ADGRL4, ADGRV1, ADH1A, ADH1B, ADH1C, ADH4, ADH5, ADH6, ADH7, ADHFE1, ADI1, ADIG, ADIPOQ, ADIPOR1, ADIPOR2, ADIRF, ADISSP,
ADK, ADM, ADM2, ADNP, ADNP2, ADO, ADORA1, ADORA2A, ADORA2B, ADPGK, ADPRH, ADPRHL1, ADPRM, ADPRS, ADRA1A, ADRA1B, ADRA1D, ADRA2A, ADRA2B, ADRA2C, ADRB1, ADRB2, ADRB3, ADRM1, ADSL,
ADSS1, ADSS2, ADTRP, AEBP1, AEBP2, AEN, AFAP1, AFAP1L1, AFAP1L2, AFDN, AFF1, AFF2, AFF3, AFF4, AFG1L, AFG2A, AFG2B, AFG3L2, AFMID, AFP, AFTPH, AGA, AGAP1, AGAP2, AGAP3,
AGBL1, AGBL2, AGBL3, AGBL4, AGBL5, AGFG1, AGFG2, AGGF1, AGK, AGL, AGMAT, AGMO, AGO1, AGO2, AGO3, AGO4, AGPAT1, AGPAT2, AGPAT3, AGPAT4, AGPAT5, AGPS, AGR2, AGR3, AGRN,
AGT, AGTPBP1, AGTR1, AGTRAP, AGXT, AGXT2, AHCTF1, AHCY, AHCYL1, AHCYL2, AHDC1, AHI1, AHNAK, AHNAK2, AHR, AHRR, AHSA1, AHSA2P, AHSG, AHSP, AIDA, AIF1, AIF1L, AIFM1, AIFM2,
AIFM3, AIG1, AIM2, AIMP1, AIMP2, AIP, AIPL1, AIRIM, AJAP1, AJM1, AJUBA, AK1, AK2, AK3, AK4, AK5, AK6, AK7, AK8, AK9, AKAIN1, AKAP1, AKAP10, AKAP11, AKAP12,
AKAP13, AKAP17A, AKAP19, AKAP3, AKAP5, AKAP6, AKAP7, AKAP8, AKAP8L, AKAP9, AKIP1, AKIRIN1, AKIRIN2, AKNA, AKNAD1, AKR1A1, AKR1B1, AKR1B10, AKR1B15, AKR1C1, AKR1C2, AKR1C3, AKR1C4, AKR1D1, AKR1E2,
AKR7A2, AKT1, AKT1S1, AKT2, AKT3, AKTIP, ALAD, ALAS1, ALB, ALCAM, ALDH16A1, ALDH18A1, ALDH1A1, ALDH1A2, ALDH1A3, ALDH1B1, ALDH1L1, ALDH1L2, ALDH2, ALDH3A1, ALDH3A2, ALDH3B1, ALDH3B2, ALDH4A1, ALDH5A1,
ALDH6A1, ALDH7A1, ALDH8A1, ALDH9A1, ALDOA, ALDOC, ALG1, ALG10, ALG10B, ALG11, ALG12, ALG13, ALG14, ALG1L1P, ALG1L2, ALG2, ALG3, ALG5, ALG6, ALG8, ALG9, ALK, ALKAL1, ALKAL2, ALKBH1,
ALKBH2, ALKBH3, ALKBH4, ALKBH5, ALKBH6, ALKBH7, ALKBH8, ALLC, ALMS1, ALOX12, ALOX12B, ALOX15, ALOX5, ALOX5AP, ALOXE3, ALPK1, ALPK2, ALPL, ALS2, ALS2CL, ALX1, ALX3, ALX4, ALYREF, AMACR,
AMBP, AMBRA1, AMD1, AMDHD1, AMDHD2, AMER1, AMER3, AMFR, AMH, AMHR2, AMIGO1, AMIGO2, AMIGO3, AMMECR1, AMMECR1L, AMN, AMN1, AMOT, AMOTL1, AMOTL2, AMPD2, AMPD3, AMPH, AMT, AMTN,
AMZ1, AMZ2, ANAPC1, ANAPC10, ANAPC11, ANAPC13, ANAPC15, ANAPC16, ANAPC2, ANAPC4, ANAPC5, ANAPC7, ANG, ANGEL1, ANGEL2, ANGPT1, ANGPTL1, ANGPTL2, ANGPTL4, ANGPTL5, ANGPTL6, ANGPTL8, ANK1, ANK2, ANK3,
ANKAR, ANKDD1A, ANKDD1B, ANKEF1, ANKFN1, ANKFY1, ANKH, ANKHD1, ANKHD1-EIF4EBP3, ANKIB1, ANKK1, ANKLE2, ANKMY1, ANKMY2, ANKRA2, ANKRD1, ANKRD10, ANKRD11, ANKRD12, ANKRD13A, ANKRD13B, ANKRD13C, ANKRD13C-DT, ANKRD13D, ANKRD16,
ANKRD17, ANKRD18A, ANKRD18B, ANKRD2, ANKRD20A1, ANKRD20A3P, ANKRD20A4P, ANKRD20A8P, ANKRD22, ANKRD23, ANKRD24, ANKRD26, ANKRD27, ANKRD28, ANKRD29, ANKRD31, ANKRD33, ANKRD33B, ANKRD34A, ANKRD34B, ANKRD34C, ANKRD35, ANKRD36, ANKRD36B, ANKRD36C,
ANKRD37, ANKRD39, ANKRD40, ANKRD40CL, ANKRD42, ANKRD44, ANKRD45, ANKRD46, ANKRD49, ANKRD50, ANKRD52, ANKRD53, ANKRD54, ANKRD55, ANKRD6, ANKRD60, ANKRD62, ANKRD63, ANKRD65, ANKRD7, ANKRD9, ANKS1A, ANKS1B, ANKS3, ANKS4B,
ANKS6, ANKUB1, ANKZF1, ANLN, ANO10, ANO3, ANO4, ANO5, ANO6, ANO7, ANO8, ANO9, ANOS1, ANP32A, ANP32B, ANP32E, ANPEP, ANTKMT, ANTXR1, ANTXR2, ANTXRL, ANXA10, ANXA11, ANXA13, ANXA2,
ANXA2R, ANXA3, ANXA4, ANXA5, ANXA6, ANXA7, ANXA8L1, ANXA9, AOAH, AOC1, AOC2, AOC3, AOPEP, AOX1, AP1AR, AP1B1, AP1G1, AP1G2, AP1M1, AP1M2, AP1S1, AP1S2, AP1S3, AP2A1, AP2A2,
AP2B1, AP2M1, AP2S1, AP3B1, AP3B2, AP3D1, AP3M1, AP3M2, AP3S1, AP3S2, AP4B1, AP4E1, AP4M1, AP4S1, AP5B1, AP5M1, AP5S1, AP5Z1, APAF1, APBA1, APBA2, APBA3, APBB1, APBB2, APBB3,
APC, APC2, APCDD1, APCDD1L, APEH, APELA, APEX1, APEX2, APH1A, APH1B, API5, APIP, APLF, APLN, APLNR, APLP1, APLP2, APMAP, APOA1, APOA2, APOA4, APOA5, APOB, APOBEC3A, APOBEC3B,
APOBEC3C, APOBEC3D, APOBEC3F, APOBEC3G, APOBEC3H, APOBR, APOC1, APOC2, APOC3, APOC4, APOD, APOE, APOF, APOH, APOL1, APOL2, APOL3, APOL4, APOL6, APOLD1, APOM, APOO, APOOL, APP, APPBP2,
APPL1, APPL2, APRT, APTX, AQP10, AQP11, AQP2, AQP3, AQP4, AQP5, AQP6, AQP7, AQP8, AQR, AR, ARAF, ARAP1, ARAP2, ARAP3, ARB2A, ARC, ARCN1, AREG, AREL1, ARF1,
ARF3, ARF4, ARF5, ARF6, ARFGAP1, ARFGAP2, ARFGAP3, ARFGEF1, ARFGEF2, ARFGEF3, ARFIP1, ARFIP2, ARFRP1, ARG1, ARG2, ARGLU1, ARHGAP1, ARHGAP10, ARHGAP11A, ARHGAP11B, ARHGAP12, ARHGAP15, ARHGAP17, ARHGAP18, ARHGAP19,
ARHGAP21, ARHGAP22, ARHGAP23, ARHGAP24, ARHGAP25, ARHGAP26, ARHGAP27, ARHGAP28, ARHGAP29, ARHGAP30, ARHGAP31, ARHGAP32, ARHGAP33, ARHGAP39, ARHGAP4, ARHGAP40, ARHGAP42, ARHGAP44, ARHGAP45, ARHGAP5, ARHGAP6, ARHGAP8, ARHGAP9, ARHGDIA, ARHGDIB,
ARHGDIG, ARHGEF1, ARHGEF10, ARHGEF10L, ARHGEF11, ARHGEF12, ARHGEF16, ARHGEF17, ARHGEF18, ARHGEF19, ARHGEF2, ARHGEF25, ARHGEF26, ARHGEF28, ARHGEF3, ARHGEF33, ARHGEF35, ARHGEF37, ARHGEF38, ARHGEF39, ARHGEF4, ARHGEF40, ARHGEF5, ARHGEF6, ARHGEF7,
ARHGEF9, ARID1A, ARID1B, ARID2, ARID3A, ARID3B, ARID3C, ARID4A, ARID4B, ARID5A, ARID5B, ARIH1, ARIH2, ARIH2OS, ARK2C, ARK2N, ARL1, ARL10, ARL11, ARL13B, ARL14, ARL14EP, ARL14EPL, ARL15, ARL16,
ARL17A, ARL2, ARL2-SNX15, ARL2BP, ARL3, ARL4A, ARL4C, ARL4D, ARL5A, ARL5B, ARL6, ARL6IP1, ARL6IP4, ARL6IP5, ARL6IP6, ARL8A, ARL8B, ARLN, ARMC1, ARMC10, ARMC12, ARMC2, ARMC3, ARMC5, ARMC6,
ARMC7, ARMC8, ARMC9, ARMCX1, ARMCX2, ARMCX3, ARMCX4, ARMCX5, ARMCX6, ARMH1, ARMH3, ARMH4, ARMS2, ARNT, ARNT2, ARPC1A, ARPC1B, ARPC2, ARPC3, ARPC4, ARPC4-TTLL3, ARPC5, ARPC5L, ARPIN, ARPIN-AP3S2,
ARPP19, ARRB1, ARRB2, ARRDC1, ARRDC2, ARRDC3, ARRDC4, ARRDC5, ARSA, ARSB, ARSD, ARSF, ARSG, ARSH, ARSI, ARSJ, ARSK, ARSL, ART1, ART3, ART4, ART5, ARTN, ARV1, ARVCF,
ARX, AS3MT, ASAH1, ASAH2, ASAH2B, ASAP1, ASAP2, ASAP3, ASB1, ASB13, ASB15, ASB16, ASB17, ASB18, ASB2, ASB3, ASB4, ASB5, ASB6, ASB7, ASB8, ASB9, ASCC1, ASCC2, ASCC3,
ASCL5, ASDURF, ASF1A, ASF1B, ASGR1, ASGR2, ASH1L, ASH2L, ASIC1, ASIC2, ASIC3, ASIC4, ASIC5, ASL, ASMTL, ASNS, ASNSD1, ASPA, ASPG, ASPH, ASPHD1, ASPHD2, ASPM, ASPNAT, ASPSCR1,
ASRGL1, ASS1, ASTE1, ASTL, ASTN1, ASTN2, ASXL1, ASXL2, ASXL3, ATAD1, ATAD2, ATAD2B, ATAD3A, ATAD3B, ATAD3C, ATAD5, ATAT1, ATCAY, ATE1, ATF1, ATF2, ATF3, ATF4, ATF5, ATF6,
ATF6B, ATF7, ATF7-NPFF, ATF7IP, ATF7IP2, ATG10, ATG101, ATG12, ATG13, ATG14, ATG16L1, ATG16L2, ATG2A, ATG3, ATG4A, ATG4B, ATG4C, ATG4D, ATG5, ATG7, ATG9A, ATG9B, ATIC, ATL1, ATL2,
ATL3, ATM, ATMIN, ATN1, ATOH1, ATOH8, ATOSA, ATOSB, ATOX1, ATP10A, ATP10B, ATP10D, ATP11A, ATP11B, ATP11C, ATP12A, ATP13A1, ATP13A2, ATP13A3, ATP13A4, ATP1A1, ATP1A3, ATP1A4, ATP1B1, ATP1B2,
ATP1B3, ATP23, ATP2A1, ATP2A2, ATP2A3, ATP2B1, ATP2B2, ATP2B3, ATP2B4, ATP2C1, ATP2C2, ATP4A, ATP5F1A, ATP5F1B, ATP5F1C, ATP5F1D, ATP5F1E, ATP5IF1, ATP5MC1, ATP5MC2, ATP5MC3, ATP5ME, ATP5MF, ATP5MF-PTCD1, ATP5MG,
ATP5MGL, ATP5MJ, ATP5MK, ATP5PB, ATP5PD, ATP5PF, ATP5PO, ATP6AP1, ATP6AP1L, ATP6AP2, ATP6V0A1, ATP6V0A2, ATP6V0A4, ATP6V0B, ATP6V0C, ATP6V0D1, ATP6V0D2, ATP6V0E1, ATP6V0E2, ATP6V1A, ATP6V1B1, ATP6V1B2, ATP6V1C1, ATP6V1C2, ATP6V1D,
ATP6V1E1, ATP6V1E2, ATP6V1F, ATP6V1G1, ATP6V1G2, ATP6V1G2-DDX39B, ATP6V1H, ATP7A, ATP7B, ATP8A1, ATP8A2, ATP8B1, ATP8B2, ATP8B3, ATP8B4, ATP9A, ATP9B, ATPAF1, ATPAF2, ATPSCKMT, ATR, ATRAID, ATRIP, ATRN, ATRNL1,
ATRX, ATXN1, ATXN10, ATXN1L, ATXN2, ATXN2L, ATXN3, ATXN7, ATXN7L1, ATXN7L2, ATXN7L3, ATXN7L3B, AUH, AUNIP, AUP1, AURKA, AURKAIP1, AURKB, AURKC, AUTS2, AVEN, AVIL, AVL9, AVP, AVPI1,
AVPR1A, AVPR1B, AVPR2, AXDND1, AXIN1, AXIN2, AXL, AZGP1, AZI2, AZIN1, AZIN2, AZU1, B2M, B3GALNT1, B3GALNT2, B3GALT2, B3GALT4, B3GALT5, B3GALT6, B3GAT2, B3GAT3, B3GLCT, B3GNT2, B3GNT3, B3GNT4,
B3GNT5, B3GNT6, B3GNT7, B3GNT8, B3GNT9, B4GALNT1, B4GALNT2, B4GALNT3, B4GALNT4, B4GALT1, B4GALT2, B4GALT3, B4GALT4, B4GALT5, B4GALT6, B4GALT7, B4GAT1, B9D1, B9D2, BAALC, BABAM1, BABAM2, BACE1, BACE2, BACH1,
BACH2, BAD, BAG1, BAG2, BAG3, BAG4, BAG5, BAG6, BAHCC1, BAHD1, BAIAP2, BAIAP2L1, BAIAP2L2, BAIAP3, BAK1, BAMBI, BANF1, BANK1, BANP, BAP1, BAP18, BARD1, BARHL1, BARHL2, BARX1,
BARX2, BASP1, BATF, BATF2, BATF3, BAX, BAZ1A, BAZ1B, BAZ2A, BAZ2B, BBC3, BBIP1, BBLN, BBOF1, BBOX1, BBS1, BBS10, BBS12, BBS2, BBS4, BBS5, BBS7, BBS9, BBX, BCAM,
BCAN, BCAP29, BCAP31, BCAR1, BCAR3, BCAS1, BCAS2, BCAS3, BCAS4, BCAT1, BCAT2, BCCIP, BCDIN3D, BCHE, BCKDHA, BCKDHB, BCKDK, BCL10, BCL11A, BCL11B, BCL2, BCL2A1, BCL2L1, BCL2L11, BCL2L12,
BCL2L13, BCL2L14, BCL2L15, BCL2L2, BCL3, BCL6, BCL6B, BCL7A, BCL7B, BCL7C, BCL9, BCL9L, BCLAF1, BCO1, BCO2, BCOR, BCORL1, BCR, BCS1L, BDH1, BDH2, BDKRB1, BDKRB2, BDNF, BDP1,
BEAN1, BECN1, BEGAIN, BEND3, BEND4, BEND5, BEND6, BEND7, BEST1, BEST2, BEST3, BET1, BET1L, BEX1, BEX2, BEX3, BEX4, BEX5, BFAR, BFSP1, BFSP2, BHLHA15, BHLHA9, BHLHE22, BHLHE23,
BHLHE40, BHLHE41, BHMT, BHMT2, BICC1, BICD1, BICD2, BICDL1, BICDL2, BICRA, BICRAL, BID, BIK, BIN1, BIN2, BIN3, BIRC2, BIRC3, BIRC5, BIRC6, BIRC7, BIVM, BIVM-ERCC5, BKGD, BLCAP,
BLK, BLM, BLMH, BLNK, BLOC1S1, BLOC1S2, BLOC1S3, BLOC1S4, BLOC1S5, BLOC1S5-TXNDC5, BLOC1S6, BLTP1, BLTP2, BLTP3A, BLTP3B, BLVRA, BLVRB, BLZF1, BMAL1, BMAL2, BMERB1, BMF, BMI1, BMP1, BMP2,
BMP2K, BMP4, BMP6, BMP7, BMP8A, BMP8B, BMPER, BMPR1A, BMPR1B, BMPR2, BMS1, BMX, BNC1, BNC2, BNIP1, BNIP2, BNIP3, BNIP3L, BNIP5, BNIPL, BOC, BOD1, BOD1L1, BOK, BOLA1,
BOLA3, BOLL, BOP1, BORA, BORCS5, BORCS6, BORCS7, BORCS7-ASMT, BORCS8, BPGM, BPHL, BPIFB1, BPIFB2, BPNT1, BPNT2, BPTF, BRAF, BRAP, BRAT1, BRCA1, BRCA2, BRCC3, BRD1, BRD10, BRD2,
BRD3, BRD3OS, BRD4, BRD7, BRD8, BRD9, BRF1, BRF2, BRI3, BRI3BP, BRICD5, BRINP1, BRINP2, BRINP3, BRIP1, BRIX1, BRK1, BRME1, BRMS1, BRMS1L, BROX, BRPF1, BRPF3, BRSK1, BRSK2,
BRWD1, BRWD3, BSCL2, BSDC1, BSG, BSN, BSND, BSPRY, BST1, BST2, BSX, BTAF1, BTBD1, BTBD10, BTBD16, BTBD18, BTBD19, BTBD2, BTBD3, BTBD6, BTBD7, BTBD8, BTBD9, BTC, BTD,
BTF3, BTF3L4, BTG1, BTG2, BTG3, BTG4, BTK, BTLA, BTN2A1, BTN2A2, BTN3A1, BTN3A2, BTN3A3, BTNL8, BTRC, BUB1, BUB1B, BUB3, BUD13, BUD23, BUD31, BYSL, BZW1, BZW2, C10orf143,
C10orf53, C10orf55, C10orf67, C10orf90, C11orf21, C11orf24, C11orf40, C11orf52, C11orf65, C11orf68, C11orf71, C11orf86, C11orf87, C11orf91, C11orf96, C11orf97, C11orf98, C12orf42, C12orf43, C12orf56, C12orf57, C12orf60, C12orf76, C13orf46, C14orf119,
C14orf132, C14orf180, C14orf39, C14orf93, C15orf40, C15orf61, C15orf62, C16orf46, C16orf54, C16orf86, C16orf89, C16orf95, C16orf96, C17orf100, C17orf107, C17orf113, C17orf58, C17orf67, C17orf75, C18orf21, C18orf32, C18orf54, C19orf12, C19orf25, C19orf33,
C19orf38, C19orf44, C19orf47, C19orf48P, C19orf53, C19orf67, C19orf73, C19orf81, C19orf84, C19orf85, C1D, C1GALT1, C1GALT1C1, C1GALT1C1L, C1orf105, C1orf116, C1orf122, C1orf141, C1orf146, C1orf159, C1orf162, C1orf174, C1orf185, C1orf198, C1orf21,
C1orf210, C1orf216, C1orf226, C1orf232, C1orf35, C1orf50, C1orf52, C1orf53, C1orf56, C1orf74, C1orf87, C1orf94, C1QA, C1QBP, C1QC, C1QL1, C1QL2, C1QL4, C1QTNF1, C1QTNF12, C1QTNF2, C1QTNF6, C1QTNF9, C1R, C1RL,
C1S, C2, C20orf141, C20orf144, C20orf203, C20orf204, C20orf96, C21orf58, C21orf91, C22orf15, C22orf23, C22orf31, C22orf39, C22orf46P, C2CD2, C2CD2L, C2CD3, C2CD4A, C2CD4B, C2CD4C, C2CD4D, C2CD5, C2orf15, C2orf42, C2orf66,
C2orf68, C2orf69, C2orf72, C2orf76, C2orf78, C2orf80, C2orf81, C2orf92, C3, C3AR1, C3orf18, C3orf22, C3orf36, C3orf38, C3orf49, C3orf52, C3orf62, C3orf70, C3orf80, C3orf85, C3orf86P, C4BPA, C4BPB, C4orf33, C4orf36,
C4orf46, C4orf50, C4orf51, C4orf54, C5, C5AR1, C5AR2, C5orf15, C5orf22, C5orf24, C5orf34, C5orf46, C5orf47, C5orf52, C5orf58, C5orf63, C5orf67, C6, C6orf118, C6orf120, C6orf132, C6orf136, C6orf141, C6orf163, C6orf47,
C6orf52, C6orf58, C6orf62, C6orf89, C7orf25, C7orf57, C8A, C8B, C8G, C8orf33, C8orf34, C8orf44, C8orf48, C8orf58, C8orf74, C8orf76, C8orf82, C8orf88, C9, C9orf152, C9orf40, C9orf43, C9orf50, C9orf72, C9orf78,
C9orf85, CA1, CA10, CA11, CA12, CA13, CA14, CA2, CA3, CA4, CA5A, CA5B, CA8, CA9, CAAP1, CAB39, CAB39L, CABCOCO1, CABIN1, CABLES1, CABLES2, CABP1, CABP4, CABYR, CACFD1,
CACHD1, CACNA1A, CACNA1C, CACNA1D, CACNA1E, CACNA1F, CACNA1G, CACNA1H, CACNA1S, CACNA2D1, CACNA2D2, CACNA2D3, CACNA2D4, CACNB1, CACNB2, CACNB3, CACNB4, CACNG2, CACNG5, CACNG6, CACNG7, CACNG8, CACTIN, CACUL1, CACYBP,
CAD, CADM1, CADM2, CADM3, CADM4, CADPS, CADPS2, CAGE1, CALB1, CALB2, CALCA, CALCB, CALCOCO1, CALCOCO2, CALCR, CALCRL, CALD1, CALHM5, CALHM6, CALM1, CALM2, CALM3, CALML3, CALML4, CALR,
CALR3, CALU, CALY, CAMK1, CAMK1D, CAMK1G, CAMK2A, CAMK2B, CAMK2D, CAMK2G, CAMK2N1, CAMK2N2, CAMK4, CAMKK1, CAMKK2, CAMKMT, CAMLG, CAMP, CAMSAP1, CAMSAP2, CAMSAP3, CAMTA1, CAMTA2, CAND1, CAND2,
CANT1, CANX, CAP1, CAP2, CAPG, CAPN1, CAPN10, CAPN11, CAPN12, CAPN13, CAPN14, CAPN15, CAPN2, CAPN3, CAPN5, CAPN6, CAPN7, CAPN8, CAPNS1, CAPRIN1, CAPRIN2, CAPS, CAPS2, CAPSL, CAPZA1,
CAPZA2, CAPZA3, CAPZB, CARD10, CARD14, CARD16, CARD19, CARD8, CARD9, CARF, CARHSP1, CARINH, CARM1, CARMIL1, CARMIL2, CARMIL3, CARNMT1, CARS1, CARS2, CARTPT, CASC3, CASD1, CASK, CASKIN1, CASKIN2,
CASP10, CASP2, CASP3, CASP4, CASP6, CASP7, CASP8, CASP9, CASQ2, CASS4, CAST, CASTOR1, CASTOR2, CASTOR3P, CASZ1, CAT, CATIP, CATSPER1, CATSPER4, CATSPERB, CATSPERD, CATSPERE, CATSPERG, CATSPERQ, CATSPERT,
CATSPERZ, CAV1, CAV2, CAVIN1, CAVIN2, CAVIN3, CBARP, CBFA2T2, CBFA2T3, CBFB, CBL, CBLB, CBLC, CBLL1, CBLN1, CBLN2, CBLN3, CBR1, CBR3, CBR4, CBX1, CBX2, CBX3, CBX4, CBX5,
CBX6, CBX7, CBX8, CBY1, CBY2, CBY3, CC2D1A, CC2D1B, CC2D2A, CC2D2B, CCAR1, CCAR2, CCBE1, CCDC102A, CCDC102B, CCDC106, CCDC107, CCDC110, CCDC112, CCDC116, CCDC117, CCDC12, CCDC120, CCDC121, CCDC122,
CCDC124, CCDC125, CCDC126, CCDC127, CCDC13, CCDC134, CCDC136, CCDC137, CCDC138, CCDC14, CCDC140, CCDC141, CCDC142, CCDC144A, CCDC144NL, CCDC146, CCDC148, CCDC149, CCDC15, CCDC150, CCDC152, CCDC154, CCDC157, CCDC159, CCDC160,
CCDC163, CCDC167, CCDC169, CCDC17, CCDC170, CCDC171, CCDC174, CCDC175, CCDC177, CCDC178, CCDC18, CCDC180, CCDC181, CCDC183, CCDC184, CCDC185, CCDC186, CCDC187, CCDC191, CCDC192, CCDC194, CCDC196, CCDC197, CCDC198, CCDC22,
CCDC24, CCDC25, CCDC28A, CCDC28A-AS1, CCDC28B, CCDC3, CCDC30, CCDC32, CCDC33, CCDC34, CCDC38, CCDC39, CCDC40, CCDC42, CCDC43, CCDC47, CCDC50, CCDC51, CCDC54, CCDC57, CCDC59, CCDC6, CCDC60, CCDC61, CCDC63,
CCDC66, CCDC68, CCDC69, CCDC7, CCDC70, CCDC71, CCDC71L, CCDC74A, CCDC74B, CCDC77, CCDC78, CCDC8, CCDC80, CCDC81, CCDC82, CCDC83, CCDC85A, CCDC85B, CCDC85C, CCDC86, CCDC87, CCDC88A, CCDC88B, CCDC88C, CCDC89,
CCDC9, CCDC90B, CCDC91, CCDC92, CCDC93, CCDC97, CCDC9B, CCER1, CCHCR1, CCIN, CCK, CCKBR, CCL15, CCL15-CCL14, CCL16, CCL2, CCL20, CCL22, CCL23, CCL24, CCL25, CCL26, CCL27, CCL28, CCL3,
CCL3L1, CCL4, CCL4L1, CCL5, CCL8, CCM2, CCM2L, CCN1, CCN2, CCN3, CCN4, CCN5, CCN6, CCNA1, CCNA2, CCNB1, CCNB1IP1, CCNB2, CCNB3, CCNC, CCND1, CCND2, CCND3, CCNDBP1, CCNE1,
CCNE2, CCNF, CCNG1, CCNG2, CCNH, CCNI, CCNI2, CCNJ, CCNJL, CCNK, CCNL1, CCNL2, CCNO, CCNP, CCNQ, CCNT1, CCNT2, CCNY, CCNYL1, CCP110, CCPG1, CCR1, CCR10, CCR3, CCR5,
CCR7, CCR8, CCRL2, CCS, CCSAP, CCSER1, CCSER2, CCT2, CCT3, CCT4, CCT5, CCT6A, CCT6B, CCT7, CCT8, CCZ1, CCZ1B, CD109, CD14, CD151, CD163, CD163L1, CD164, CD164L2, CD177,
CD19, CD1D, CD200, CD200R1L, CD209, CD22, CD226, CD24, CD247, CD248, CD27, CD274, CD276, CD28, CD2AP, CD2BP2, CD300C, CD300LB, CD300LF, CD300LG, CD302, CD320, CD33, CD34, CD36,
CD37, CD38, CD4, CD40, CD44, CD46, CD47, CD48, CD5, CD53, CD55, CD58, CD59, CD6, CD63, CD68, CD69, CD7, CD70, CD72, CD74, CD79A, CD79B, CD80, CD81,
CD82, CD83, CD86, CD8A, CD8B2, CD9, CD96, CD99, CD99L2, CDA, CDADC1, CDAN1, CDC123, CDC14A, CDC14B, CDC16, CDC20, CDC20B, CDC23, CDC25A, CDC25B, CDC25C, CDC26, CDC27, CDC34,
CDC37, CDC37L1, CDC40, CDC42, CDC42BPA, CDC42BPB, CDC42BPG, CDC42EP1, CDC42EP2, CDC42EP3, CDC42EP4, CDC42EP5, CDC42SE1, CDC42SE2, CDC45, CDC50A, CDC50B, CDC5L, CDC6, CDC7, CDC73, CDCA2, CDCA3, CDCA4, CDCA5,
CDCA7, CDCA7L, CDCA8, CDCP1, CDCP2, CDH1, CDH10, CDH12, CDH13, CDH15, CDH16, CDH17, CDH18, CDH2, CDH20, CDH22, CDH23, CDH24, CDH26, CDH3, CDH4, CDH5, CDH6, CDH7, CDH8,
CDH9, CDHR1, CDHR2, CDHR3, CDHR5, CDIN1, CDIP1, CDIPT, CDK1, CDK10, CDK11A, CDK11B, CDK12, CDK13, CDK14, CDK16, CDK17, CDK18, CDK19, CDK2, CDK20, CDK2AP1, CDK2AP2, CDK3, CDK4,
CDK5, CDK5R1, CDK5R2, CDK5RAP1, CDK5RAP2, CDK5RAP3, CDK6, CDK7, CDK8, CDK9, CDKAL1, CDKL1, CDKL2, CDKL3, CDKL4, CDKL5, CDKN1A, CDKN1B, CDKN1C, CDKN2A, CDKN2AIP, CDKN2B, CDKN2C, CDKN2D, CDKN3,
CDNF, CDO1, CDON, CDPF1, CDR2, CDR2L, CDS1, CDS2, CDT1, CDV3, CDX2, CDX4, CDYL, CDYL2, CEACAM1, CEACAM19, CEACAM21, CEACAM4, CEACAM5, CEACAM7, CEACAM8, CEBPA, CEBPB, CEBPD, CEBPE,
CEBPG, CEBPZ, CEBPZOS, CECR2, CEL, CELA3B, CELF1, CELF2, CELF3, CELF4, CELF5, CELF6, CELSR1, CELSR2, CELSR3, CEMIP, CEMIP2, CEMP1, CENATAC, CEND1, CENPA, CENPB, CENPBD1P, CENPC, CENPE,
CENPF, CENPH, CENPI, CENPK, CENPL, CENPM, CENPN, CENPO, CENPP, CENPQ, CENPS, CENPS-CORT, CENPT, CENPU, CENPV, CENPVL3, CENPW, CENPX, CEP104, CEP112, CEP120, CEP126, CEP128, CEP131, CEP135,
CEP15, CEP152, CEP162, CEP164, CEP170, CEP170B, CEP19, CEP192, CEP20, CEP250, CEP290, CEP295, CEP295NL, CEP350, CEP41, CEP43, CEP44, CEP55, CEP57, CEP57L1, CEP63, CEP68, CEP70, CEP72, CEP76,
CEP78, CEP83, CEP85, CEP85L, CEP89, CEP95, CEP97, CEPT1, CER1, CERCAM, CERK, CERKL, CERS1, CERS2, CERS4, CERS5, CERS6, CERT1, CES1, CES2, CES3, CES4A, CES5A, CETN2, CETN3,
CFAP100, CFAP119, CFAP126, CFAP144, CFAP157, CFAP161, CFAP184, CFAP20, CFAP206, CFAP20DC, CFAP210, CFAP221, CFAP251, CFAP263, CFAP276, CFAP298, CFAP298-TCP10L, CFAP299, CFAP300, CFAP36, CFAP410, CFAP418, CFAP43, CFAP44, CFAP45,
CFAP46, CFAP47, CFAP52, CFAP53, CFAP54, CFAP57, CFAP58, CFAP61, CFAP65, CFAP68, CFAP69, CFAP70, CFAP73, CFAP74, CFAP77, CFAP90, CFAP91, CFAP92, CFAP95, CFAP96, CFAP97, CFAP97D1, CFAP99, CFB, CFDP1,
CFI, CFL1, CFL2, CFLAR, CFTR, CGA, CGAS, CGB1, CGB2, CGB3, CGB7, CGGBP1, CGN, CGNL1, CGREF1, CGRRF1, CH25H, CHAC1, CHAC2, CHADL, CHAF1A, CHAF1B, CHAMP1, CHAT, CHCHD1,
CHCHD10, CHCHD2, CHCHD3, CHCHD4, CHCHD5, CHCHD6, CHCHD7, CHCT1, CHD1, CHD1L, CHD2, CHD3, CHD4, CHD5, CHD6, CHD7, CHD8, CHD9, CHDH, CHEK1, CHEK2, CHERP, CHFR, CHGA, CHGB,
CHI3L1, CHI3L2, CHIA, CHIC1, CHIC2, CHID1, CHIT1, CHKA, CHKB, CHKB-CPT1B, CHL1, CHLSN, CHM, CHML, CHMP1A, CHMP1B, CHMP2A, CHMP2B, CHMP3, CHMP4A, CHMP4B, CHMP4C, CHMP5, CHMP6, CHMP7,
CHN1, CHN2, CHODL, CHORDC1, CHP1, CHPF, CHPF2, CHPT1, CHRAC1, CHRD, CHRDL1, CHRDL2, CHRM1, CHRM2, CHRM3, CHRM5, CHRNA2, CHRNA4, CHRNA5, CHRNA7, CHRNB1, CHRNB2, CHRNB4, CHRND, CHRNE,
CHST10, CHST11, CHST12, CHST13, CHST14, CHST15, CHST2, CHST3, CHST6, CHST7, CHST8, CHST9, CHSY1, CHSY3, CHTF18, CHTF8, CHTOP, CHUK, CHURC1, CHURC1-FNTB, CIAO1, CIAO2A, CIAO2B, CIAO3, CIAPIN1,
CIART, CIB1, CIB2, CIB4, CIBAR1, CIBAR2, CIC, CIDEB, CIDEC, CIITA, CILK1, CILP, CILP2, CIMAP1B, CIMAP1C, CIMAP3, CIMIP2B, CIMIP2C, CIMIP5, CIMIP6, CINP, CIP2A, CIPC, CIRBP, CIROP,
CIRSR, CISD1, CISD2, CISD3, CISH, CIT, CITED1, CITED2, CITED4, CIZ1, CKAP2, CKAP2L, CKAP4, CKAP5, CKB, CKLF, CKLF-CMTM1, CKM, CKMT2, CKS1B, CKS2, CLASP1, CLASP2, CLASRP, CLBA1,
CLCC1, CLCF1, CLCN1, CLCN2, CLCN3, CLCN4, CLCN5, CLCN6, CLCN7, CLCNKA, CLCNKB, CLDN1, CLDN10, CLDN11, CLDN12, CLDN14, CLDN15, CLDN16, CLDN19, CLDN23, CLDN25, CLDN3, CLDN4, CLDN5, CLDN6,
CLDN7, CLDN8, CLDND1, CLDND2, CLEC11A, CLEC12B, CLEC14A, CLEC16A, CLEC17A, CLEC19A, CLEC1A, CLEC20A, CLEC2A, CLEC2D, CLEC2L, CLEC3B, CLEC7A, CLECL1, CLGN, CLHC1, CLIC1, CLIC2, CLIC3, CLIC4, CLIC5,
CLINT1, CLIP1, CLIP2, CLIP4, CLK1, CLK2, CLK3, CLK4, CLMB, CLMN, CLMP, CLN3, CLN5, CLN6, CLN8, CLNK, CLNS1A, CLOCK, CLP1, CLPB, CLPP, CLPS, CLPSL2, CLPTM1, CLPTM1L,
CLPX, CLRN3, CLSPN, CLSTN1, CLSTN2, CLSTN3, CLTA, CLTB, CLTC, CLTCL1, CLTRN, CLU, CLUH, CLUL1, CLVS1, CLVS2, CLXN, CLYBL, CMAS, CMBL, CMC1, CMC2, CMC4, CMIP, CMKLR1,
CMPK1, CMPK2, CMSS1, CMTM1, CMTM2, CMTM3, CMTM4, CMTM5, CMTM6, CMTM7, CMTM8, CMTR1, CMTR2, CMYA5, CNBD1, CNBD2, CNBP, CNDP2, CNEP1R1, CNGA1, CNGA3, CNGA4, CNGB1, CNIH1, CNIH2,
CNIH3, CNIH4, CNKSR1, CNKSR2, CNKSR3, CNMD, CNN1, CNN2, CNN3, CNNM1, CNNM2, CNNM3, CNNM4, CNOT1, CNOT10, CNOT11, CNOT12, CNOT2, CNOT3, CNOT4, CNOT6, CNOT6L, CNOT7, CNOT8, CNOT9,
CNP, CNPPD1, CNPY1, CNPY2, CNPY3, CNPY4, CNR1, CNR2, CNRIP1, CNST, CNTD1, CNTF, CNTFR, CNTLN, CNTN1, CNTN2, CNTN3, CNTN4, CNTN5, CNTNAP1, CNTNAP2, CNTNAP3B, CNTNAP4, CNTNAP5, CNTRL,
CNTROB, COA1, COA3, COA4, COA5, COA6, COA7, COA8, COASY, COBL, COBLL1, COCH, COG1, COG2, COG3, COG4, COG5, COG6, COG7, COG8, COIL, COL12A1, COL13A1, COL16A1, COL17A1,
COL18A1, COL19A1, COL1A1, COL1A2, COL20A1, COL22A1, COL23A1, COL24A1, COL25A1, COL26A1, COL27A1, COL28A1, COL2A1, COL3A1, COL4A1, COL4A2, COL4A3, COL4A4, COL4A5, COL4A6, COL5A1, COL5A2, COL5A3, COL6A1, COL6A2,
COL6A3, COL7A1, COL8A1, COL8A2, COL9A2, COL9A3, COLEC11, COLEC12, COLGALT1, COLGALT2, COLQ, COMMD1, COMMD10, COMMD2, COMMD3, COMMD3-BMI1, COMMD4, COMMD5, COMMD6, COMMD7, COMMD8, COMMD9, COMT, COMTD1, COP1,
COPA, COPB1, COPB2, COPE, COPG1, COPG2, COPRS, COPS2, COPS3, COPS4, COPS5, COPS6, COPS7A, COPS7B, COPS8, COPS9, COPZ1, COPZ2, COQ10A, COQ10B, COQ2, COQ3, COQ4, COQ5, COQ6,
COQ7, COQ8A, COQ8B, COQ9, CORIN, CORO1A, CORO1B, CORO1C, CORO2A, CORO2B, CORO6, CORO7, CORO7-PAM16, COTL1, COX10, COX11, COX14, COX15, COX16, COX17, COX18, COX19, COX20, COX4I1, COX5A,
COX5B, COX6A1, COX6B1, COX6B2, COX6C, COX7A2, COX7A2L, COX7B, COX7B2, COX7C, COX8A, COXFA4, COXFA4L2, COXFA4L3, CP, CPA3, CPA4, CPA5, CPAMD8, CPAP, CPB1, CPB2, CPD, CPE, CPEB1,
CPEB2, CPEB3, CPEB4, CPED1, CPHXL, CPLANE1, CPLANE2, CPLX1, CPLX2, CPLX3, CPM, CPN1, CPN2, CPNE1, CPNE2, CPNE3, CPNE4, CPNE5, CPNE6, CPNE7, CPNE8, CPOX, CPPED1, CPQ, CPS1,
CPSF1, CPSF2, CPSF3, CPSF4, CPSF4L, CPSF6, CPSF7, CPT1A, CPT1B, CPT1C, CPT2, CPTP, CPVL, CPXM1, CPXM2, CPZ, CR1, CR1L, CR2, CRABP1, CRABP2, CRACD, CRACDL, CRACR2A, CRACR2B,
CRADD, CRAMP1, CRAT, CRB1, CRB2, CRB3, CRBN, CRCP, CREB1, CREB3, CREB3L1, CREB3L2, CREB3L3, CREB3L4, CREB5, CREBBP, CREBL2, CREBRF, CREBZF, CREG1, CREG2, CRELD1, CRELD2, CREM, CRH,
CRHR1, CRHR2, CRIM1, CRIP1, CRIP2, CRIP3, CRIPAK, CRIPT, CRIPTO, CRISP2, CRISP3, CRISPLD1, CRISPLD2, CRK, CRKL, CRLF1, CRLF2, CRLF3, CRLS1, CRMP1, CRNKL1, CROCC, CROCC2, CROT, CRPPA,
CRTAC1, CRTAM, CRTAP, CRTC1, CRTC2, CRTC3, CRY1, CRY2, CRYAB, CRYBA2, CRYBB1, CRYBG1, CRYBG2, CRYBG3, CRYGC, CRYGD, CRYGN, CRYGS, CRYL1, CRYM, CRYZ, CRYZL1, CS, CSAD, CSAG1,
CSDE1, CSE1L, CSF1, CSF1R, CSF2, CSF2RA, CSF2RB, CSF3, CSF3R, CSGALNACT1, CSGALNACT2, CSH2, CSHL1, CSK, CSKMT, CSMD1, CSMD2, CSMD3, CSN1S1, CSNK1A1, CSNK1D, CSNK1E, CSNK1G1, CSNK1G2, CSNK1G3,
CSNK2A1, CSNK2A2, CSNK2B, CSPG4, CSPG5, CSPP1, CSRNP1, CSRNP2, CSRNP3, CSRP1, CSRP2, CST3, CST5, CST6, CST7, CST9, CSTA, CSTB, CSTF1, CSTF2, CSTF2T, CSTF3, CSTPP1, CT45A10, CT62,
CTAGE1, CTBP1, CTBP2, CTBS, CTC1, CTCF, CTCFL, CTDNEP1, CTDP1, CTDSP1, CTDSP2, CTDSPL, CTDSPL2, CTF1, CTH, CTHRC1, CTIF, CTLA4, CTNNA1, CTNNA2, CTNNA3, CTNNAL1, CTNNB1, CTNNBIP1, CTNNBL1
